Organism: Homo sapiens
Source: Harmonizome dataset PFOCR Pathway Figure Associations 2023
Set type: pathway

Genes (15):
- TLR7 (toll like receptor 7)
- IRF3 (interferon regulatory factor 3)
- LTA (lymphotoxin alpha)
- TLR5 (toll like receptor 5)
- MAL (mal, T cell differentiation protein (MAL blood group))
- ICAM1 (intercellular adhesion molecule 1)
- MYD88 (MYD88 innate immune signal transduction adaptor)
- TRAF6 (TNF receptor associated factor 6)
- IRAK4 (interleukin 1 receptor associated kinase 4)
- TLR9 (toll like receptor 9)
- TLR3 (toll like receptor 3)
- TLR4 (toll like receptor 4)
- IK (IK cytokine)
- IRF7 (interferon regulatory factor 7)
- TLR8 (toll like receptor 8)

Gene list: PMC2666381__F1
TLR signaling and the role of epithelium in corneal innate defense (Pathway Figure Optical Character Recognition, )
Study: PMC2666381
Link: https://pfocr.wikipathways.org/figures/PMC2666381__F1.html
